Curated Gene Ontology annotations of one organism
Evidence codes: ISS sequence or structural similarity

cytoplasm (cellular component, GO:0005737)
- CRYAA (Alpha-crystallin A chain): located in, ISS

nucleus (cellular component, GO:0005634)
- CRYAA: located in, ISS

Organism: Pedetes capensis
